# Liver_Nagata03_17genes

Organism: Homo sapiens
Source: GeneSigDB
Tissue: Liver
Study organism: Human
Platform: affy_HC_G110
Source paper: PMID 12935928, Table21

Table 2. Genes expressed significantly higher in the HBT group than in the NDL group Only the 17 genes that showed a more than 2.5-fold increase in expression level on average in HBT group (n=16) compared to NDL group (n=14) that were statistically significant at P<0.01 are listed. The mean levels of signal intensity for each gene in NDL group and HBT group  and the ratio of the mean level of signal intensity for each gene (mean of HBT/mean of NDL) are also shown. Probe name is the identification number of the oligonucleotide probe set for genes determined by Affymetrix. Abbreviation: cds  coding sequence.  * Mean levels of signal intensity for each gene in NDL group.  ** Mean levels of signal intensity for each gene in HBT group.  *** Ratio of mean level of signal intensity for each gene (mean of HBT/mean of NDL).  **** P value obtained with Mann-Whitney U test.

Genes (17):
- AC026271.3
- CCNG2 (cyclin G2)
- CD34 (CD34 molecule)
- CDC7 (cell division cycle 7)
- CTSC (cathepsin C)
- ETV3 (ETS variant transcription factor 3)
- H1-0 (H1.0 linker histone)
- IGF2 (insulin like growth factor 2)
- KIF20B (kinesin family member 20B)
- MSH2 (mutS homolog 2)
- MUTYH (mutY DNA glycosylase)
- NAP1L1 (nucleosome assembly protein 1 like 1)
- POLA1 (DNA polymerase alpha 1, catalytic subunit)
- PTPRG (protein tyrosine phosphatase receptor type G)
- RAN (RAN, member RAS oncogene family)
- STMN1 (stathmin 1)
- TPR (translocated promoter region, nuclear basket protein)
